GO term: cell migration involved in somitogenic axis elongation
Species: Danio rerio
Database: Gene Ontology annotations
Description: Any process involved in the controlled self-propelled movement of a cell that contributes to somitogenic axis elongation.
Identifier: GO:0090248
Parent terms: is a cell migration; part of axis elongation involved in somitogenesis
Aspect: biological process
Evidence codes: IMP mutant phenotype

Genes annotated directly (1):
- cdh2 (cadherin 2, type 1, N-cadherin (neuronal)): acts upstream of or within, IMP PMID:23293289
